Gene list: BSN-AS1
Species: Homo sapiens
Database: Enrichr library lncHUB lncRNA Co-Expression
Set type: genes whose expression correlates most with the named gene across public RNA-seq samples
Resource: https://amp.pharm.mssm.edu/lnchub/

Genes (100):
ABCG2, ABHD1, ADHFE1, ALKBH2, ANG, APOA2, APOC1, APOC4, AQP9, ATOX1, ATRIP, C16orf95, C17orf100, C4BPB, C8A, CCDC196, CCL16, CCS, CDO1, CES5A, CFHR2, CYP3A4, CYP3A43, CYP4F8, DCXR,
DEFB131A, DLEC1, EDDM3A, ENDOG, ETFB, FMC1, FUOM, GADD45G, GALR3, GAMT, GCDH, GPATCH3, GRXCR1, HCN3, HINT2, HJV, HSCB, HSPB9, HYI, IDNK, IGSF23, IL27, ITIH1, LAMTOR2, LSMEM2,
MBLAC1, MFSD2A, MLXIPL, MMAB, MON1A, MRPL24, MRPL55, NDUFAF8, NPB, NR1I3, NUDT6, OCEL1, PAGE4, PATE1, PATE2, PATE3, PATE4, PCYT2, PET100, PGAP2, PMVK, PRADC1, PROC, RABEPK, RASL10B,
RHBG, RTP3, SELENOO, SEMG1, SEMG2, SERPINC1, SLC16A11, SLC27A5, SLCO1B3, SMIM11, SMIM2, SPINK2, SPRN, STKLD1, SYCP3, TCP10L, TECTB, TEDDM1, TERB2, TMEM186, TOMM40L, TPPP2, TTC36, WNT9B, ZNHIT1
